Pathway: Succinate Signalling
Species: Mus musculus
Database: PathWhiz, Enrichment Map gene sets
Identifier: PW084312
Note: members projected from human orthologs

Genes (6):
Hif1a Il1b Nlrp3 P4ha3 Sirt3 Tlr4
